tricuspid valve development (GO:0003175)
Homo sapiens, miEAA, GO Annotations indirect mature

microRNAs (25):
hsa-miR-101-3p, hsa-miR-1277-5p, hsa-miR-139-3p, hsa-miR-1827, hsa-miR-190a-3p, hsa-miR-219b-3p, hsa-miR-302f, hsa-miR-3613-3p, hsa-miR-4252, hsa-miR-448, hsa-miR-4537, hsa-miR-4722-5p, hsa-miR-4728-3p, hsa-miR-4768-3p, hsa-miR-5011-5p, hsa-miR-5694, hsa-miR-5700, hsa-miR-582-5p, hsa-miR-655-5p, hsa-miR-665, hsa-miR-6808-5p, hsa-miR-6840-3p, hsa-miR-6893-5p, hsa-miR-940, hsa-miR-943
